PMC7767977 F1
Homo sapiens, Enrichr library PFOCR Pathways 2023

Study: PMC7767977
Set type: genes read from a pathway figure of a published paper
Resource: https://pfocr.wikipathways.org/

Genes (20):
- ULK1 (unc-51 like autophagy activating kinase 1)
- TSC2 (TSC complex subunit 2)
- NRF1 (nuclear respiratory factor 1)
- BAX (BCL2 associated X, apoptosis regulator)
- TSC1 (TSC complex subunit 1)
- ULK2 (unc-51 like autophagy activating kinase 2)
- UCP2 (uncoupling protein 2)
- ATG12 (autophagy related 12)
- MTOR (mechanistic target of rapamycin kinase)
- PLP2 (proteolipid protein 2)
- ATG5 (autophagy related 5)
- TFAM (transcription factor A, mitochondrial)
- GAPDH (glyceraldehyde-3-phosphate dehydrogenase)
- ATG7 (autophagy related 7)
- MFN2 (mitofusin 2)
- GAPDH-PS15
- FOXO1 (forkhead box O1)
- SIRT1 (sirtuin 1)
- IL6 (interleukin 6)
- MFN1 (mitofusin 1)
